Organism: Mus musculus
Source: CellMarker 2.0
Tissue: Liver
Condition: normal

Marker genes (18):
- Cd28 (CD28 antigen): experiment (PMID 32027621)
- Cd3d (CD3 antigen, delta polypeptide): experiment (PMID 34900395, 35276271)
- Cd3e (CD3 antigen, epsilon polypeptide): experiment (PMID 33817801)
- Cd4 (CD4 antigen): experiment (PMID 10088780, 32027621, 8567401, 8887497)
- CD8: experiment (PMID 8567401, 8887497)
- Cd8b1 (CD8 subunit beta 1): experiment (PMID 35276271)
- Gzma (granzyme A): experiment (PMID 35276271)
- Gzmb (granzyme B): experiment (PMID 35276271)
- Il17a (interleukin 17A): experiment (PMID 32027621)
- Il7r (interleukin 7 receptor): experiment (PMID 34900395)
- Lef1 (lymphoid enhancer binding factor 1): experiment (PMID 34900395)
- Prkcq (protein kinase C, theta): experiment (PMID 33883145)
- Tcf7 (transcription factor 7, T cell specific): experiment (PMID 34900395)
- TcR alpha/beta: experiment (PMID 8567401)
- Thy1 (thymus cell antigen 1, theta): experiment (PMID 10088780)
- Trac (T cell receptor alpha constant): experiment (PMID 34900395)
- Trav6-3 (T cell receptor alpha variable 6-3): reported as TCR; experiment (PMID 10088780)
- Trbc2 (T cell receptor beta, constant 2): experiment (PMID 34900395)

Cell type: T cell, Liver
Cell Ontology: CL:0000084
Papers: Frequent development of murine T-cell lymphomas with TcR alpha/beta+, CD4-/8- phenotype after implantation of human inflammatory breast cancer cells in BALB/c nude mice. Japanese journal of cancer research : Gann 1995 (PMID 8567401) | Effect of host genotype in determining the relative roles of natural killer cells and T cells in mediating protection against murine cytomegalovirus infection. The Journal of general virology 1996 (PMID 8887497) | Vasculitis in the Palmerston North mouse model of lupus: phenotype and cytokine production profile of infiltrating cells. Arthritis and rheumatism 1999 (PMID 10088780) | Extract of Hedyotis diffusa Willd influences murine leukemia WEHI-3 cells in vivo as well as promoting T- and B-cell proliferation in leukemic mice. In vivo (Athens, Greece) 2011 (PMID 21709007) | Crude extract of Polygonum cuspidatum stimulates immune responses in normal mice by increasing the percentage of Mac-3-positive cells and enhancing macrophage phagocytic activity and natural killer cell cytotoxicity. Molecular medicine reports 2014 (PMID 25338846) | Crude extract of Polygonum cuspidatum promotes immune responses in leukemic mice through enhancing phagocytosis of macrophage and natural killer cell activities in vivo. In vivo (Athens, Greece) 2015 (PMID 25792654) | Chitosan promotes immune responses, ameliorates glutamic oxaloacetic transaminase and glutamic pyruvic transaminase, but enhances lactate dehydrogenase levels in normal mice in vivo. Experimental and therapeutic medicine 2016 (PMID 27073440) | Hepatic CEACAM1 expression indicates donor liver quality and prevents early transplantation injury. The Journal of clinical investigation 2020 (PMID 32027621)
